Organism: Candida tropicalis MYA-3404
Source: Gene Ontology annotations
Aspect: molecular function
Evidence codes: IEA electronic annotation

Genes annotated directly (1):
- CTRG_06226: enables, IEA

GO term: nitronate monooxygenase activity
Catalysis of the reaction: ethylnitronate + O2 = acetaldehyde + nitrite.
Identifier: GO:0018580
Synonyms: nitronate:oxygen 2-oxidoreductase (nitrite-forming) activity
Parent terms: is a oxidoreductase activity, acting on single donors with incorporation of molecular oxygen, incorporation of one atom of oxygen (internal monooxygenases or internal mixed function oxidases)
